intermediate stratum of AOB
Mus musculus, Enrichr library Allen Brain Atlas

Set type: genes expressed above or below the brain average in a brain structure
Resource: http://www.brain-map.org/

Up-regulated or higher (301):
Abcd3, Ablim3, Acvr2b, Adamts19, Adamts5, Adra1a, Agbl2, Aldob, Alx3, Alx4, Amhr2, Ankrd1, Ankrd23, Ano6, Apc, Apold1, Arhgap6, Arid1a, Art1, Bard1, Bend7, Bmp10, Bmp2, Bpifa2, Bpifb6,
Brms1, Bub1b, C10ORF2, C11ORF96, C15ORF39, C1d, C1ORF185, C1qtnf6, C2ORF57, C3ORF18, Camsap3, Capn6, Caps2, Cask, Ccdc57, Ccdc88a, Ccna2, Cd300c, Cd300ld, Cd79b, Cdhr1, Cemip2, Cep170, Chic2, Chrna10,
Ciao2a, Cic, Cimap1c, Clca2, Clcn1, Clec10a, Col24a1, Cpa6, Cpsf4, Crx, Csdc2, Csn3, Ctbp2, Ctnna3, CXORF23, Ahrr, Cyp20a1, Cyp8b1, Dclk2, Dclre1c, Dcx, Cr2, Dll1, Dock5, Dpp4,
E2f5, Efcab5, Efna4, Ehf, Entpd8, Eomes, Eya3, Fam184a, Fam20c, Fancl, Fcrla, Fgf4, Fgfrl1, Filip1l, Foxn4, Gabrr1, Gabrr2, Galc, Gata1, Gata5, Gatc, Ghdc, Ghrl, Gng4, Gngt1,
Gngt2, Gnrh1, Gpr141, Gpr149, Gpr19, Gprc5b, Gpsm1, Grip2, Gucy2f, H1f3, Hat1, Haus6, Hdac5, Hmcn1, Hnf1a, Hspa12b, Htr7, Hus1, Ift140, Ift27, Ift74, Igsf3, Ikzf4, Il1b, Il1rn,
Il20rb, Il6, Incenp, Inhba, Inppl1, Insyn2a, Ipo13, Itga1, Itln1, Kank1, Kank3, Kcnb2, Kcnk5, Kctd19, Kdelr2, Kdm6b, Kif26a, Kif2a, Klk9, Lama3, Lgr5, Lgr6, Lipt1, Llph, Lmln,
Lonrf3, Lrch2, Lrfn3, Lrp2, Lrrc55, Magohb, Map3k1, Mapkbp1, Marveld2, Mcub, Mdh1b, Med11, Metap1d, Mettl27, Mis18bp1, Ms4a13, Msl3, Mto1, Mxd3, Mycbp, Myo1g, Myocd, Nav1, Ncapg2, Neil1,
Neu4, Nfatc3, Nmb, Npc1l1, Npffr2, Nphp1, Ntn3, Nubpl, Nup107, Or10v1, Otx1, Pacsin2, Pcbp3, Pcdh18, Pcdha10, Pcdha4, Pcdha6, Pcdha9, Pcdhb5, Pcdhb8, Pcdhga10, Pcdhga9, Pglyrp3, Phf2, Phf6,
Pitpnm3, Pkhd1l1, Plekha2, Plin1, Polr2c, Pou3f4, Ppara, Ppfibp1, Ppm1j, Prdm1, Prim1, Prokr2, Prpf4b, Prss27, Ptger2, Pygl, Qrfp, Rab8a, Rac2, Radil, Rasa2, Rassf8, Rbm44, Rfx1, Rgr,
Rinl, Rnasel, Runx1t1, Rusc1, Sack1b, Sarnp, Saxo1, Scgn, Selp, Sema3c, Senp7, Serinc5, Sertad4, Shkbp1, Six5, Slc12a1, Slc12a9, Slc22a14, Slc37a1, Slco4c1, Slpi, Smarcad1, Smyd1, Snai3, Snapc2,
Snapc5, Sntg2, Sos2, Sox4, Sp8, Spag11b, Syk, Syt10, Syvn1, Tab1, Tbc1d21, Tbx21, Tgm6, Tlr2, Tm7sf3, Tmem39b, Tmem40, Tmpo, Tmprss15, Tnfaip8, Tnfrsf19, Tnfrsf8, Top2b, Tph1, Traf4,
Trem1, Trp53inp1, Trpm1, Tshz1, Ubd, Ube2e3, Ugt2a1, Upf3b, Vipr2, VN1R4, Vsig2, Wiz, Xrcc3, Ydjc, Zbtb12, Zbtb5, Zbtb7c, Zfp202, Zfp503, Zfp516, Zfp583, ZNF205, ZNF267, ZNF274, ZNF595,
ZNF799

Down-regulated or lower (300):
Myo1c, Polr2m, Rps24, Mark4, Ldlr, Dip2a, Smarca2, Atp5po, Anapc4, Rps21, Lamtor2, Ccdc63, Slbp, Reep5, Rnf115, Nit2, Specc1, Gas6, Ets1, Sema7a, Mrps35, Mpnd, Rhbdd1, Fbln1, Hspb7,
Phospho2, Fam149a, Mapk9, Serping1, Ankrd24, Nup43, Efemp2, Omg, Gramd1a, Commd5, Sfn, F3, Pgm2l1, Il33, Ywhaz, Magel2, Entpd6, Coq7, Arl6ip4, Cox7a2l, Hdac8, Eml2, Atl3, Hmx3, Rhod,
Creb3l3, Rbms3, Morc1, Dgkq, Atg4b, Emcn, Gast, Megf11, Ccdc136, Nr2e3, Ankmy2, Dtnb, Ghitm, Dbnl, Rec8, Carmil3, Padi6, Grin3a, Mblac2, Magee1, Cnr1, Sdk1, Vti1b, Rps15, E2f6,
Washc1, Ndufa6, Psmc1, Zswim1, Znrf4, Zfp423, Insl6, Septin10, Gps1, Gtf3c2, Crat, Iqsec1, Fam199x, Dync1li1, Frmd5, Mus81, Glra2, Gpr37, Dctd, Gnas, Chlsn, Gng3, Syngr3, Irf9, Abhd14b,
Emx1, Atp5if1, Cmtm4, Mmaa, Pvalb, Slc29a1, Gpr137, Mag, Fgf13, Glrb, Pllp, C4ORF50, Rela, Rpl26, Mrpl35, Myc, Isca1, Plin5, Ndn, Sntn, Stk32a, Hgsnat, Kcnab1, Brd8, Pak3,
Lrrc52, Spint1, Ctsb, Vdac3, Endod1, Klf7, Tbc1d7, Mfap2, Gfra1, Cpeb2, Trabd, Ndufs8, Exosc4, Gnpat, Tm2d3, Chrna4, Mcrip2, Cd1d1, Slc39a14, Arr3, Ntrk1, Entrep1, Nefh, Gpr108, Adgrl2,
LOC100130301, Osbpl6, Mlana, Rap1gap, Kif22, Rnh1, Acsl1, Slc35b2, Uchl5, Zscan22, Ndufv2, Orc3, Pafah1b1, Med31, Cabp7, Trim28, Mif, Wnt2b, Msto1, Tmem219, Hapln4, Adam23, Flt3, Ciao1, Apip,
Agrn, Eif4a3, Rpl24, Mki67, Qdpr, Hcn2, Ssr1, Cacna2d3, Rpp40, Tfcp2, Ddx39a, Hspd1, Hcrtr1, Hoxd9, Insl5, Tmed4, Clic6, Fam20b, Slc25a33, Ccdc137, Crlf2, Rab27b, Tmem186, Cdk5, Lynx1,
Kdm4d, Pdcl3, Alas1, Atp8a2, Mfsd6, Acot13, Ywhaq, Mdh2, Ankrd33, KIAA0020, Tnfrsf12a, Scnn1g, KIAA0391, Tbcb, Resp18, Adamts2, Trim42, Zfp593, fh, Vps28, Tsc22d4, Eef2, Atp5mc3, Slc25a11, Unkl,
Ndufb8, Zfyve19, Akr7a5, Foxl1, Dscam, Suclg1, Taf13, Pstpip2, Ywhah, Anxa9, Ak8, Picalm, Ecel1, Nsf, St8sia4, Fgl1, Mul1, Tppp3, Nefl, Aldh1l1, Rrp12, Slc4a2, Armc9, Stmn3, Rab30,
Ddx52, Chga, Vwa1, Kcnj16, Btd, Il17b, Nap1l2, Lmbr1l, Abhd15, Elmod1, Zfp521, Hax1, Syt3, Slc24a2, Ctps1, Zfp263, Cyp26b1, Htr1b, Eml6, Pou2af1, Klc2, Col15a1, Glo1, Ripply3, Sst,
Rabl2, Enpp5, Gas1, Pcyox1, Pnpo, Bloc1s1, Agrp, Eef1g, Hpca, Ppa1, Stmn4, Entpd3, Tulp1, Mttp, Nmrk2, Etfa, Sncg, Htr2c, Tmem50b, Fzr1, Nfkbie, Syt2, Kazn, Cct8, Dnali1
